Organism: Mus musculus
Source: Mouse Genome Informatics, Mammalian Phenotype annotations of single-gene genotypes

Genes whose perturbation gives this phenotype (2):
- Hsd17b2 (hydroxysteroid (17-beta) dehydrogenase 2): Hsd17b2<tm1Mpo>/Hsd17b2<tm1Mpo> PMID:18048640
- Ctnnb1 (catenin beta 1): Ctnnb1<Bfc>/Ctnnb1<+> PMID:24614104

Further genes annotated to more specific terms (2):
Apaf1, Shank3

Phenotype: enlarged thalamus
increased size of the thalamus
Identifier: MP:0020526
Synonyms: increased thalamus size
Parent terms: is a abnormal thalamus size
Child terms with annotated genes: thalamus hyperplasia (2)
